Organism: Homo sapiens
Source: DIANA-TarBase v9 (part 1 of 2)

Targets supported by CLASH (1):
- PGAM1 (phosphoglycerate mutase 1)

Targets supported by CLASH, PAR-CLIP (2):
- PRKAR1A (protein kinase cAMP-dependent type I regulatory subunit alpha)
- EEF1A1 (eukaryotic translation elongation factor 1 alpha 1)

Targets supported by Chimeric fragments (3):
ZNF268, DHX32, DICER1

Targets supported by Chimeric fragments, HITS-CLIP, PAR-CLIP (3):
- ATP2B4 (ATPase plasma membrane Ca2+ transporting 4)
- FAM171B (family with sequence similarity 171 member B)
- JPT2 (Jupiter microtubule associated homolog 2)

Targets supported by Chimeric fragments, PAR-CLIP (1):
ARF1

Targets supported by HITS-CLIP (1344):
SOX11, HNRNPA3, NIPBL, DCUN1D3, RND1, NKIRAS1, CFDP1, ZC3H12B, AHCTF1, ITPR2, DPYD, SNX4, SAMD12, ARFGEF3, GMIP, RNF138, ZNF486, DKK3, CSRNP3, ZIC2, SLITRK4, PPM1F, KIAA0232, DDX60, CDC40,
BRINP2, ASTN1, INSR, CAB39, YWHAE, NTNG2, PTCHD4, ING2, CDC14B, CNOT9, PCF11, SEC62, ABCD2, PDK1, RSBN1L, MAP7D2, ACAA2, AP4B1, ROCK2, IPO8, BCL2, MYO1E, STK31, XKR4, SEMA5B,
EFEMP1, AK5, MED27, CTDSPL2, ZNF727, ENSG00000259164, PPM1E, SBDS, SWAP70, FBXO45, FDPS, IDS, CCNY, STARD3, ZNF451, RAD50, VPS13A, TOB1, SPATS2L, NCDN, RNASEH1, SLC41A2, RIOX1, NCOA1, PPME1,
PLXNA3, HBEGF, ARL4D, PIGBOS1, RYBP, PDK4, RBX1, TLN2, ADD1, VRK1, BMP2K, TRA2B, SLTM, EPAS1, DNA2, STARD9, ENSG00000285777, RYR2, PIKFYVE, CAMKV, THOC2, FAM168A, VAMP7, PCDH11X, KCTD12,
ACVR2A, CTPS1, COPZ1, XPC, PI4K2A, GAPVD1, HLF, ZC4H2, PARP8, PTPN4, CNOT8, ICA1, TLL1, STX17, SERTAD4, HNRNPH3, RANBP9, MOV10, ZNF85, ENSG00000258461, CCBE1, AP3S1, CAMK2A, MYO10, NF1,
ENSG00000282034, YKT6, CHCHD3, GOLGA8A, FAABTP, IMMT, SOSTDC1, PCDH8, PREP, ANK2, RNF24, C17orf58, USP28, PDCD2L, GRAMD2A, DHTKD1, CPEB1, SPMAP2, ARL5A, PSMD10, PYGL, SENP3-EIF4A1, ZNF680, NHEJ1, CRISPLD1,
MIGA1, MYO1D, MAPRE1, CDKN1C, FAM216A, VLDLR, EPM2AIP1, CCDC71, RAPGEF5, GRIN2A, TGFBR1, GAD2, CPNE3, GRIN2B, ZNF721, DTX3L, GOLGA4, CPAP, RUVBL2, INO80B-WBP1, SNAP91, PRSS23, GBP2, ASPNAT, C1orf216,
SNX30, JAZF1, PFKL, DOCK3, SPTB, PIK3R4, RAB1A, PPP2R5E, VIPAS39, BRCA1, SMC3, C11orf98, BCAT2, ATXN7, GNAO1, LONRF2, MAP3K4, KLHL29, RNF152, ZNF622, ARHGEF9, FAM20C, ZHX2, WWP1, DCN,
TMTC2, SEZ6L2, RNF130, C8orf34, ZNF280B, HS6ST3, ADGRA2, TRIM56, PIR, UBA6, TAGLN2, TSPAN8, VPS41, EOMES, MINDY3, ANXA7, TIMP3, HSPA14, MAST4, BROX, ZDHHC17, SGIP1, MAGT1, MT2A, RPS8,
CPSF6, MAPK8IP3, NSMCE4A, BAG5, VSTM2L, ROR1, POLR2D, OTUD1, TAF4, YTHDC1, AP5M1, SCN2A, BDKRB2, RFX4, RASEF, ANKMY2, SYK, CNTN4, WDR19, TLCD4, DLC1, PLS1, MKRN2, KCNC2, SREBF1,
AK7, SPOP, EXOC6B, PLIN2, KIF3A, SRR, SMAD7, CST4, C21orf91, HEATR5B, PAM, SOCS2, FHL1, NCAPH2, STK4, GIGYF2, TOMM70, ZNF493, LRRN1, GLOD4, SGTA, ACER2, EPHA4, USP32, ST3GAL2,
GAS2L3, MTSS1, OGDHL, PLPPR4, PCDH11Y, EPB41L2, EXOC1, RBIS, ACP2, VPS37B, KIF4A, ZNF253, MRAS, ATP10D, HACD3, BACE1, SPIRE2, ENSG00000289517, CHSY3, ENSG00000290315, DUSP22, SNX11, PEG3, ATP5MF-PTCD1, ELP3,
BLOC1S5-TXNDC5, ROBO2, PCSK2, GRHPR, CAMTA1, GPR22, EIF4A2, ALDH6A1, ADAMTSL1, UNC45A, MECOM, BAIAP3, ENSG00000288894, HHIP, NAXD, ZNF521, GNL2, ZFAND6, GAB1, KBTBD4, COMMD5, ABCC1, FAIM2, GART, ITFG1,
ENSG00000241489, NBR1, SEZ6L, APOB, ARLN, KCNS2, MRPL13, PLAGL1, LRRTM4, ABAT, RAB3C, KCNJ6, USP51, ULBP3, GPR85, MTDH, SIRT6, MSH2, SLCO3A1, ARHGAP44, FASTKD2, MVP, LUC7L3, DOCK10, CPEB4,
B3GALT2, SLC30A9, CDH20, BCAR1, CNNM2, PACSIN3, MSH5-SAPCD1, FKBP5, ERAL1, SRCIN1, ENSG00000255330, BAALC, ME2, GPR135, ABCD1, TTC13, MFF, NUP85, SORCS2, DOCK5, MAGI3, CACNB4, ARHGEF3, DNAJC25, MAP1A,
KCNV1, ADCY1, OXSM, ENSG00000260914, PGRMC1, ORC4, KHDRBS2, FBXL20, NAP1L1, PCDHAC2, GRPEL2, DOP1A, PNMA8A, RUFY1, KCNH1, SLC60A1, IFT57, PCLO, MARCKS, CREB1, MDGA1, EPB41L3, MT1G, RIMS2, ENSG00000283228,
EIF2AK4, UTP6, STC1, CPS1, FOS, LRRC7, KIAA0408, MBIP, FNIP1, ARNT2, SHLD3, CFAP221, UNK, MAN1A2, CDADC1, MGAT4A, PLAGL2, WDR3, USP3, PSMG2, HDHD2, PTPMT1, TBCK, RSPRY1, SLC4A8,
SUCLG2, CNKSR2, ENSG00000286001, SYN2, SSH2, PLGRKT, BOD1L1, CAMKK2, ZNF738, RAB21, IPO11, TIMM50, CTNS, LRRTM3, PCSK1, GID4, USP16, SETDB2, DLG2, EIF3CL, SFT2D2, ALG14, AFF3, MAP4K5, ATM,
RECQL5, RAB8B, HOMER1, DENND2C, TMEM164, TUBGCP3, CUL3, RPS6KB1, ATXN2, BCL11B, KBTBD6, ZNF704, DNAJC3, DIXDC1, PTPRE, TBC1D9, SSTR1, ZNF200, CSTF2T, CSTF3, A2M, LAS1L, AGPAT5, PLAAT5, USP6NL,
PRKAA1, MOBP, BUD13, BRAF, CNOT2, HGSNAT, TSPAN15, MAP3K1, CEP170, CDH8, APPBP2, COG1, PGBD5, HES1, STXBP6, ADRM1, HNRNPLL, KLHDC2, ASXL3, CNBP, MTFR1, C19orf12, TSC22D3, TNS3, PSMC6,
ADAM22, KCTD16, SIAH3, CCNJ, CTDSP2, ANKRD13A, DCLRE1B, TTLL11, CENPC, SEC22B, FGFR1, NUP133, SDC2, COPA, CEP295, DARS1, NUP214, PDS5B, CGNL1, RXRB, ZNF608, FOXQ1, CEBPA, MAP3K9, FAT3,
PHF20L1, TFAP2A, ADAMTS14, MCTP1, TRMT11, CASTOR2, ENSG00000285827, UBA3, IPPK, ATPAF1, MON1B, ARID4A, TMX2-CTNND1, MSH5, ATXN1L, ZNF280D, FBXO16, LRCH2, GPSM2, GDA, PMPCB, COX7B, ZNF839, MACIR, GLUD2,
MKNK1, DNER, KARS1, TAF15, FAM13C, INHBB, GPATCH2L, SCP2, CCDC88A, ZNF319, DMD, POLDIP2, KL, MCF2L2, SLC7A14, GRB10, MYCBP2, FADS3, SCHIP1, GOSR1, ACER3, SBNO2, SAMHD1, PCGF5, ZNF626,
HTR2A, UBE2D3, PGAP4, TBC1D30, ADA2, DDX17, NYAP2, HDAC1, SEH1L, FRYL, SNRPB2, MAP2K1, PPP3CA, STAM2, ELOVL7, BTBD8, ENC1, TTL, ERO1A, GCNT2, NSUN5, NDFIP1, DENND4C, DHX36, ELFN1,
TMA7, MTREX, SPAG9, LRRN3, CHCHD2, LRRC8B, NAALADL2, RAB3GAP2, ARMCX2, TXNDC5, GTF3C6, SKIDA1, ABRAXAS2, ANKRD44, KCNIP4, WSB1, KDM1B, ENSG00000267168, TAF8, DOP1B, GLCE, NIFK, MGME1, WRNIP1, PPM1H,
SLC2A8, TNRC6C, ERG, UBE4B, CYFIP2, PSKH1, HMBOX1, PRPSAP2, AP1AR, GRID2, EPN1, CADM2, KAT2B, HDGFL3, SGCB, NCOA7, VAMP5, GPRASP2, MSANTD3-TMEFF1, MRPS9, FTSJ1, LGALS8, TMEM200A, ENSG00000283782, TRMT1L,
ZNF148, PAK2, DLAT, ZNF138, CYP2R1, DHX8, SLAIN2, CSE1L, UBA1, ZNF326, MPHOSPH9, SRPRB, TMEM243, CUL4A, NRXN3, GPRIN3, MT3, ZNF431, MTMR9, MRPS10, PPIP5K2, GSTCD, LRBA, ZNF100, BDNF,
PRR3, AHCYL1, ISL1, SPIDR, SYT16, ITPR1, SGPP1, RPL14, ZNF595, ASIC2, ARL4C, PEG10, SH3D19, CDH13, GABPB2, CCDC88C, LPIN2, CDH11, FZD8, SLC12A5, EXOC3, ALAD, GLB1, GRHL2, PDZD7,
TBC1D1, OLFML2A, EXOC6, HLTF, PLEKHG4, EIF2B1, DDX55, PTPRZ1, ENSG00000288698, SPEG, ZC3H6, AMBRA1, RIMS3, ZNF257, WDR47, CDKL5, EPG5, ENSG00000266953, DYNC2H1, FZD3, CYB561, UBXN7, LRRC28, SATB1, GPRASP1,
HSPE1-MOB4, GRAMD2B, VAT1, FANCI, RALGDS, ABCD3, ELAVL4, ENSG00000269242, STXBP5L, CEACAM6, TRIM33, TLE1, FARP1, BBS5, ENSG00000285404, TDRD1, FGF14, ARPC1B, ASPH, FAM149B1, CPNE4, GPR83, TEX35, SLC38A4, VEZF1,
MLH3, SMYD5, PC, TIMCC, PRDX6, ZNF728, MARS2, CREB3L1, FUT9, ANGEL2, ZFC3H1, AHCY, UBE2Q2, CEP290, KANSL3, SYNE1, PAPOLA, ABLIM3, ZBTB16, LDLRAD4, CABLES1, CELF2, SGK3, SOS1, ZNF697,
RBM14, HSD17B11, SIRT5, METAP1, CTNNA2, FAT4, PRKCB, BMPR2, RPL7L1, COLEC12, INPP4B, SALL2, ZNF66, HMGCS2, ODAD3, PLXDC2, KIF21A, NRXN1, SLC25A28, MAOA, DNAJC7, AFF4, SNX17, BTAF1, ANKRD29,
SOX6, ALG9, CTNNA3, ARMCX5, EFNB2, FBXO33, GUSB, THNSL1, TRIT1, ENPP5, ABCG4, CLHC1, FAM114A2, CROT, TMPPE, ARV1, ZDHHC20, PLXNA4, ATL1, TMX1, RNF214, AGO4, USP27X, PRLR, DAP,
ELP2, TMEM201, RABGAP1, ACYP2, SYNRG, ADARB1, H2AC11, ZNF732, RNF13, RECK, ETFA, PI15, C1orf115, EEA1, FSTL4, CIPC, TSPYL2, ELAVL2, LIX1L, EPHA3, COPG1, HDIP1, BMERB1, INPPL1, PTPRN2,
GMDS, MTERF2, CADM3, PM20D2, DCUN1D4, VSTM2A, TMEM41B, MRPL42, CHIC1, GPBP1L1, KPNA5, AMN1, CLDN9, KCNB2, NIPSNAP2, KIAA1549, ASB7, ZNF652, MARVELD1, CDK18, TGFBRAP1, NTRK3, H2BC4, ADGRB2, ZFP3,
MON2, CA8, PDHA1, PLXNA2, PKP4, LRRK2, TFDP2, LBHD1, CEL, DAPK1, REPS2, SASH1, FAM184A, KCNJ9, AFTPH, KANK1, VPS4A, RPS25, MINAR1, PCCB, NUP205, C6orf89, CHMP7, TUBA1B, HADHA,
BSN, DCX, ADAMTS9, MOSMO, UACA, SLC9A2, ZBTB18, SLC4A10, MMS19, SLC18A3, CADPS, DZIP1, MROH7-TTC4, INPP5A, NCF2, GLB1L, LGR4, NUDT13, NACAD, ZNF189, METTL23, DOCK9, SPSB1, MBOAT2, ZFAND3,
SF3A3, DHX29, CNN3, ADK, SMG6, PNRC2, MED29, ESR1, CLIC1, UBN2, GJA1, OTUD6B, BCL2L2-PABPN1, ENSG00000272772, PTAR1, UNC80, B3GALT6, COBL, CHL1, ACTN2, ERAP1, SPATA7, NLGN3, MARCHF1, ACY1,
CDK5, GCC2, PCYOX1, LCP1, ZNF706, SEPHS1, TFB2M, PBX1, ATP1A2, STAT6, MRM3, INTU, KLHL24, CHUK, TIMM8B, PTPN23, DCP1B, RGPD6, SOX9, PHACTR1, TMEM248, ZNF667, UBE2G2, KIF5C, RIPK2,
ENSG00000251569, SMURF1, ENSG00000283761, ENSG00000260170, RNF181, ELOVL4, GATAD2B, CLSTN2, INO80B, LRP12, PER2, CKAP5, KAT14, TRHDE, SLC22A23, RAD17, ATP5PB, GLS, RNF169, MKLN1, LAYN, DOCK4, NBEA, ENSG00000283201, STXBP5,
GSS, SLF2, NRAS, CLSTN3, GGA2, PAX6, IMPACT, HNRNPH2, IL1RAP, ELF1, ZNF121, SH3PXD2A, MMP16, ZHX3, NOTCH3, SMAD4, MYO6, UNC13C, GPRC5B, RANBP10, CLASP2, ENSG00000256500, RAI14, HCN4, MTURN,
EML4, TTLL7, NDRG4, WNT5A, ANKRD13C, DCHS1, FAM193B, FRRS1L, ZBTB41, ADGRV1, GON4L, PPHLN1, AKAP6, FAM117B, ENSG00000267228, SNX29, RANGAP1, ENSG00000285238, BAG2, ZNF770, DDX50, PET117, FIP1L1, CAMSAP3, CACNA1G,
PRRC2B, UROS, PPP5C, INSIG1, PCMT1, SLC1A2, NPRL3, UTRN, C1orf198, FLRT1, ENSG00000266997, ANP32D, CBFA2T3, MAPK10, MAP2, OGA, VWA8, MAN2A1, NADSYN1, ROBO1, PRKACB, GATAD1, L3MBTL2, PFKFB3, VPS13C,
ASIC1, VPS8, PAPOLG, PITRM1, UTP14A, BMPR1A, ENSG00000288591, FOXN3, ANKRD45, CORO7, PRICKLE2, SPECC1L, MCM3AP, MTERF3, H2AC14, GABRA2, TBL1X, IFT70A, ZNF737, USP7, GANC, TBC1D4, RIMS1, LRIG1, ZDBF2,
PPP1R21, NEMF, LYST, SRP68, MTHFD1, CYP20A1, ZEB2, DNAJC2, FNBP1, DNAAF9, MARK3, NAA16, SLC22A5, N4BP2, HMGN3, SEC24B, HAPLN4, FH, CTTN, COL1A1, CTIF, MBLAC2, VPS53, ADGRB3, OLFM1,
CASP7, KAT7, RNF145, PXK, HEATR3, S1PR2, EPS8, PTPRD, USO1, RRP9, ENSG00000255432, SAAL1, STRN3, ABCA3, ZNF805, VPS50, MAMLD1, NEFM, P3H1, DDX11, PDE3B, LIMCH1, ATAD2, HACL1, MTX3,
PBRM1, GYG1, MAPK1IP1L, ESCO2, GABBR1, GLCCI1, TSPYL4, TMEFF1, INTS9, NPTX2, PGM2L1, PTBP3, ZNF335, PPP2CA, TENM4, HSPA2, SMIM13, PPP1R13B, DR1, FOXC2, RNF19B, SGMS1, SLCO5A1, KIF20B, CACNA2D1,
FNDC3A, KDM1A, CAMK1, POLR2I, MSANTD7, SPRY3, FBXO30, LRP6, NISCH, LMBRD1, YY1AP1, USP13, PSMB9, PCNX1, ADRA2C, GAP43, ZNF736, MAP2K3, ATXN7L1, PINX1, BANF1, TCF12, ZBED8, NALCN, SCRN1,
TTBK2, GSPT2, GGNBP2, FCHO2, EFNA5, UBR2, ENSG00000285779, ENSG00000249967, TRPC5, PXDN, SLC1A1, RNF168, ENSG00000285245, ATP6V1G2-DDX39B, ENSG00000289027, SRSF4, TRIB2, PLK4, COG3, MT1E, AP4E1, SVBP, DNMT3A, SLC10A3, ANKS1A,
NSG1, EEF2K, ZBTB2, CDK5R1, AIF1L, CEP126, ICE1, MCM10, TSNAX, NOL4, H2BC10, INTS4, H3C6, KCNQ2, TP53BP1, DPP8, U2SURP, ZNF92, GTF2H1, UBE2K, POLE, MCM6, KLHL8, SOD1, AFAP1,
WWC3, TUFT1, TRIP11, RHOB, USP14, P2RY11, ATP8B1, ZNF254, IQCJ-SCHIP1, APAF1, FAM20B, ATP2B1, DENR, ANKFY1, OGFOD1, FRAS1, NNT, FYN, SRP54, RORA, ANKRD27, SYF2, TPR, PDK3, RAB3IP,
ENDOG, AKAP9, RPL31, PDSS2, KLHL22, ERLIN1, KLF7, JAK2, GABRA3, TRIM9, YIPF4, IVD, KCND2, ZNF644, PCDHAC1, PTP4A1, PSMC2, RAPGEF4, ABCA1, WDR7, ZYG11B, SSU72, RIMKLB, ZNF512B, NUAK1,
FBXL4, NRN1, TNIK, ST8SIA3, B3GALNT1, YEATS2, ANKRD12, TMEM120B, GXYLT1, PRDM8, CLVS2, CNOT6L, SORT1, KCNH4, LPCAT3, STAMBPL1, ST3GAL5, ANO10, BRD8, KLHL7, MRPL1, ARHGAP10, PMS1, ANKRD28, SCAF1,
WASHC2C, NOVA1, KBTBD7, SOBP, KIF6, RASAL2, USP33, RAB12, H2BC6, NUB1, USP1, BLTP1, MED6, IDI1, SLC7A2, DTX3, NEK6, RCOR3, STARD13

Targets supported by HITS-CLIP, Luciferase Reporter Assay, PAR-CLIP (1):
SNAI2

Targets supported by HITS-CLIP, Luciferase Reporter Assay, PAR-CLIP, Western Blot (1):
- FOXO1 (forkhead box O1)

Targets supported by HITS-CLIP, PAR-CLIP (948):
DHRS7B, PKNOX1, SPRY4, PDCD10, COBLL1, ZZZ3, LSM14A, DENND1A, ETNK1, APRT, SH3BGRL3, TOB2, LPP, BMS1, RSF1, WDR48, FOXO3, STX10, FSCN1, AKAP13, SHOC2, POLR3E, COPS7A, ZC3HAV1, PDXK,
AMOTL1, RGS2, ZBTB10, PHB1, ZSWIM8, TSPYL1, RASSF8, ARPC3, CREBBP, LARP1, QSER1, FBXW11, PREPL, NOLC1, SKP1, LMAN1, ZFAND1, TTLL5, ZCCHC14, UBR5, ATP1B3, MFAP3L, SYNCRIP, SF3B2, ZNF106,
MYC, ZNF708, PSMC3, FAM89B, TRAK2, STK40, PICALM, AMOTL2, NHLRC2, VPS13D, PRPF40A, CIT, TOPBP1, CBX6, TRIM44, PRPF19, SERP1, FAM222B, GNAQ, RIC1, AKAP11, PANK1, SLC30A1, MAP1B, TAX1BP1,
EIF4A1, RFX7, TOP2A, NFX1, ARCN1, ELF2, EIF3K, HOOK3, TXNRD1, MAP3K2, GAN, RBM15B, ARL6IP1, MASTL, ATXN2L, KDM2A, SHC1, RAB7A, PKD2, HDLBP, ANXA6, CBX5, CALU, RLF, LDLR,
DDX6, ATP6V0E2, TUBB, PDE3A, ZMYND8, SLC25A11, DUSP6, CSF1, CTTNBP2NL, IK, UQCRC2, SRRD, POLG, RASA1, SOCS7, CCNT1, FBN1, NIPA1, RAB10, CHD4, FLII, FNDC3B, CERS2, ITSN2, PRR14L,
PLK2, UBP1, GAS2L1, WAC, LUZP1, SSB, UBE4A, BRIX1, DSP, HUWE1, KIF1B, ESYT2, RAC1, SPG11, GINM1, WASF2, KDM5C, EIF3A, CALM3, SLC71A1, FAM133B, IPO5, COG7, KPNA1, CALR,
FAM120A, MED13, USP36, LOC128125822, ATP1A1, MARK2, THRA, CCSER2, ZNF292, SMC2, SQOR, SEC24A, MKRN1, XPR1, NR3C1, SV2C, EPB41L1, NPTN, URM1, ATP11A, BCL2L1, USP9X, PHF13, PDCD6IP, AK3,
ATIC, PSMD3, DBN1, CAPNS1, RAB22A, TMED2, SLC4A7, AASDHPPT, SYNE2, PATL1, DHCR24, HMGA1, PRTG, ARHGDIA, CAP1, PRKAG2, AHDC1, AKAP1, ADSS2, RBM26, PROK2, HIVEP2, PSME4, MAT2A, EDRF1,
PTBP2, PARP2, BLTP2, CLCC1, EP300, SPTBN1, ACTN1, FEM1A, WNK1, PPP6C, MTMR3, SMC5, STXBP1, NR1D2, SUCO, ZNF724, RICTOR, CCNI, ARPP19, ZHX1, JAK1, NSUN4, KIAA1217, ZCCHC3, ANLN,
COL4A1, TRPS1, PDZD8, DHX40, DYNC1H1, H2AC17, MAGED1, KIF5B, ADCY6, PMEPA1, NFAT5, RBM39, PRDM16, DGKD, MCM4, FEM1C, KPNA3, NSD2, MNT, BUD23, ZC3H12C, MOB4, EI24, NSMF, FER,
HIF1A, SDHA, SYNGR2, PEBP1, NUP160, ZW10, PHF11, NLN, LARP6, SKIL, STAT3, SFSWAP, PAXBP1, VAMP3, MACF1, FAF2, PDCD4, POU2F1, COL12A1, KPNB1, KRT7, EFTUD2, CCP110, TALDO1, KLHL15,
RAPGEF2, ZFP36L2, ATRN, RPL35A, SLC25A13, SLC12A4, PPM1D, DCP2, RARG, NEB, CKAP2, IP6K2, MRPL15, FAT1, DGKH, CXXC1, RAN, ZRANB2, ZDHHC18, TMED10, COPB2, DNAJB9, TJP1, MYBL2, CHMP2B,
RAI1, TNPO1, TIAM1, TUBGCP2, PDS5A, FOXP2, SCD, PEA15, EXTL3, INO80D, HMGCS1, BPTF, EIF3D, MSL2, MICAL3, SMG8, INTS3, TCF7L2, RNF41, CLASP1, USP5, MET, DHX30, ILRUN, EP400,
ABHD3, DNMT1, ARID4B, RB1CC1, EIF3M, DNAJC13, CSDE1, HEATR1, DCAF1, OGFRL1, PNISR, TRIM37, FHIP2A, ARID2, CLTC, BRPF3, FNBP1L, ARHGAP39, FRMD5, RLIM, WARS1, HCFC1, MLLT1, BCL11A, USP15,
MXI1, FCGBP, CASK, GPI, MRPL44, MT-CYB, SIRT1, KLC4, SAMD1, SLC25A24, ASAH1, CPD, EFNA1, FAM8A1, KLF10, JADE2, STMN1, CANX, GTF2H2, LAMB1, KSR2, CORO7-PAM16, LZTS2, H4C2, DPYSL5,
RAB23, SNW1, EIF4EBP2, ASXL1, FLNA, TTC4, KDM2B, FOXK2, ZNF101, LENG8, RRBP1, JUN, NOP58, IPO9, GHITM, FAF1, PUM2, EIF2S1, WBP11, YY1, EXOC4, NBAS, SETD1B, MKKS, RMND5A,
CRACD, EIF3J, OXSR1, NAA15, MEF2A, ZNF430, LMTK2, ATP6V1H, ETV5, FEM1B, CYFIP1, CHD7, GAPDH, ZFAND5, SPIN1, SLC39A1, CORO1B, YWHAG, CLIP1, HYOU1, NUP98, EIF3C, NEK7, MSN, CDC37,
RBM48, RBMS1, HSP90AA1, CAMK2D, UBE2E1, BICRAL, ERC1, TRIR, PSD3, LPGAT1, DDX5, TMEM170B, GNA13, TSKU, HSPH1, ACACA, XRCC6, TTYH3, KMT5A, BLVRA, PIK3CB, TMEM198, TSC22D2, NCAPH, SGMS2,
B4GALT5, NSD1, CABIN1, CHTOP, NOVA2, ATR, NR1D1, ANP32B, ARHGAP29, CCT6A, EPCAM, C11orf68, AHSA1, ASS1, KLHL11, HNRNPF, FOXC1, ANKIB1, RBM22, ZNF43, OGT, TENT4B, PLCG1, ZNRD2, MBNL1,
RBM8A, CNNM3, HK1, FMR1, HERC1, PHF12, PHAF1, DIDO1, SETDB1, DPYSL2, ASH1L, WASHC5, BAHCC1, KMT2C, SLC20A1, FOXF2, NDRG1, HDAC7, THBS1, MKNK2, MYO18A, ASH2L, NUFIP2, LTAP1, GTF3C1,
TEX2, BICD2, MSL1, NARF, PTPRK, CORO1C, NRP1, NCOA2, MRPL22, NAB1, CHD2, MYH9, H1-4, SIN3A, RAD21, ZNF267, CCDC186, HNRNPK, PTBP1, ASAP1, BICD1, PDIA3, SPATS2, UGP2, NCAPD2,
BRMS1L, DENND5A, SPTBN2, RPS23, NKTR, PHB2, SDF4, B4GALNT1, CAND1, CAV1, UBE2L3, IMP4, MEF2D, ARHGEF17, VSIG10, PPP4R2, TMED4, STARD7, UHMK1, MPRIP, USP34, ARID1B, ASCC3, GALNT2, AFDN,
PTPN14, CHST10, STAG1, TRAF3, SPTSSB, FAM171A1, ETF1, EDC3, KLC2, ANKRD17, AHNAK2, GET4, ARHGAP11A, ADGRL1, TRIP12, HINT3, PHLPP2, LAMC1, ARGLU1, PPP4R3B, PPP6R3, RAB3GAP1, MAFG, QKI, GJC1,
SLC61A1, TNIP1, EXOSC1, BTG3, RAD23B, PLOD2, CLPTM1L, ZBTB20, ZBTB7A, AP2B1, TNKS, NEXMIF, PPP1R12C, NOP56, ACSL3, SEC14L2, IRS1, APOL6, CELSR3, JPT1, CDC42BPB, HERC2, BICRA, LMO4, CHD3,
REV1, STC2, TAOK1, PSMD6, FUBP1, PAPSS1, GOLPH3L, PTPN1, KLHDC10, ITGA2, TNRC18, FSD1, ARRDC3, PHIP, MED13L, SLC6A9, AGAP1, MAST3, SH3KBP1, SETD2, POLR3A, USP8, BTBD3, SCOC, SERINC3,
ZBED6, DTL, HSPA9, SRCAP, ARRDC4, STAM, ACO2, COA4, ARHGAP12, TIMM44, COL25A1, MIS12, CTDSPL, ANKRD52, BAZ1B, MIER3, HSPA1A, CCAR2, RPRD1A, PHF6, TRIO, HMGXB4, DNAJC21, SF3B1, CASP3,
P4HA2, SNRNP40, KIDINS220, EZR, HELZ, HSPD1, ZNF462, TMEFF2, ZNF506, IQGAP1, ARHGEF12, MCMBP, HS6ST2, CHD8, ATP6V0D1, NHLRC3, SEC16A, NOP2, GTPBP4, SESN3, EFR3A, SNF8, CBX2, YAP1, CELF1,
ADNP, LRRC8D, LCOR, ZZEF1, SEC23A, NOTCH2, ELOVL5, BCORL1, PGK1, VMP1, LARP4, MTF2, SPTAN1, MINK1, TRAF4, ZFHX4, POLDIP3, YME1L1, RBM5, PURB, WNK2, CAMSAP1, MCM7, MYSM1, BRD3,
HECTD4, REEP5, ABHD13, CRTC3, MORF4L2, CD164, PPIL1, CHST15, WASL, IARS1, DDAH1, ONECUT2, ABR, ALS2, SAR1A, SRPK2, LEO1, ACVR2B, PPP4R3A, ZNF609, MED1, LPL, VAPA, SLC5A3, VCPIP1,
INTS2, TSC1, PTPRF, PUM1, PRKDC, COL5A2, TLN1, RPL19, RAE1, CRKL, PRUNE2, BCL2L2, CCNG1, SYT4, COL1A2, SPATA2, TP53BP2, MCFD2, SP1, SMG1, ECPAS, ZNF592, SMIM15, STAU1, TAF3,
LAMC2, KIAA0040, ZNF281, SAE1, HPCAL1, PRPF8, USP42, SPAST, CDC5L, MRPL16, GOLGB1, SIN3B, GBF1, SIKE1, WDFY3, IFRD2, ERCC6, RBM17, RAB5C, TMEM59, GLG1, DDB1, ENPP4, ARHGAP5, PNN,
PRRC2C, FOXK1, KIF3B, PSAP, ZNF24, ST7, CCDC6, KHDC4, CREB3L2, RPL11, MBTPS1, RPL37A, STT3A, BTRC, QARS1, TTI1, PTGR3, SPEN, ENSG00000198211, LRPPRC, FLNB, FRS2, NPC1, TMEM184B, RPRD2,
PTPN9, ATF7IP, RAB2A, HSPA13, NEO1, UGGT1, RNF19A, PPAN-P2RY11, RPS6KA3, RAB35, PTPN11, MATCAP1, HSPA8, RNF213, CDK6, RMND1, PJA2, PSMB1, GPR158, GNPTAB, ULK1, RPS21, CNOT1, BTF3, MAP3K3,
ZFHX3, MAPK6, HMGN4, STK38L, SLC7A1, SAMD4A, ERLEC1, KLF3, UBE2G1, LNPEP, CELSR2, NPLOC4, RANBP6, RC3H1, SKIC2, SLC25A16, IGF2BP3, TLE4, MYO9A, MBNL2, PNPLA2, RPL37, RTF1, MFHAS1, FAM168B,
SEC23IP, DEPDC1, MKI67, HIP1, YWHAH, SLC38A2, ZNF740, SOCS5, DYNC1LI2, HERC4, SET, KMT2D, ETV3, FADS2, TRRAP, PRDM4, PIM2, SIPA1L1, ARF4, USP31, PRRC2A, PWWP2A, ARHGAP21, TACC3, MYO1C,
RPL5, AKAP10, PURA, TXLNG, PRP4K, ERBB3, FSTL1, BAG6, PLPPR2, NSMCE3, PHC3, TBR1, PDIA4, TACC2, ODC1, DST, SMARCA4, GSPT1, JKAMP, KMT2A, ENSG00000284292, TMEM131, CDK12, PIP4K2B, MACROH2A1,
TFDP1, RCC2, ACLY, CERS6, EIF2S2, CYRIB, SRSF11, MED15, CAMSAP2, DDX39B, SUPT6H, RRP1B, CTNND1, LRIG2, WIPI2, SBNO1, RER1, ARHGAP35, SNRNP200, RALGAPB, NCKAP1, IGF1R, ALAS1, MLEC, GIT2,
AMMECR1L, NAA50, REEP3, PHAX, PXN, ABCA2, SF1, BRWD3, HYCC2, XRN2, ABHD14A-ACY1, ECT2, PAFAH1B1, SUPT16H, MYLK, AGO1, DIP2B, CTNNB1, CCNB1, DPYSL3, NUMB, NKRF, CBL

Targets supported by HITS-CLIP, PAR-CLIP, qCLASH (35):
ACTN4, ADAM10, BUB3, DDX21, DSTYK, DYNLT1, EIF4G2, EIF5, GLYR1, GNAI3, H1-0, HECTD1, HMGB2, KDELR1, MATCAP2, MDM2, NAMPT, PALM2AKAP2, PANK3, PPM1G, PTEN, RANBP2, RDH11, SH3BP5L, SLC25A1,
SMARCC1, SPCS3, SSH1, TET3, TOP1, TUBB4B, UCK2, USP24, ZFP36L1, ZRANB1

Targets supported by HITS-CLIP, qCLASH (25):
- PHLPP1 (PH domain and leucine rich repeat protein phosphatase 1)
- ANKRD50 (ankyrin repeat domain 50)
- ABI2 (abl interactor 2)
- H2BC8 (H2B clustered histone 8)
- PRKCE (protein kinase C epsilon)
- IREB2 (iron responsive element binding protein 2)
- GPHN (gephyrin)
- CNTNAP2 (contactin associated protein 2)
- VSIR (V-set immunoregulatory receptor)
- TRPC4AP (transient receptor potential cation channel subfamily C member 4 associated protein)
- FAM91A1 (family with sequence similarity 91 member A1)
- ERCC6L2 (ERCC excision repair 6 like 2)
- ARFGAP3 (ARF GTPase activating protein 3)
- SH3BGRL2 (SH3 domain binding glutamate rich protein like 2)
- CERT1 (ceramide transporter 1)
- FN1 (fibronectin 1)
- DPY19L3 (dpy-19 like C-mannosyltransferase 3)
- SS18 (SS18 subunit of BAF chromatin remodeling complex)
- ACAP2 (ArfGAP with coiled-coil, ankyrin repeat and PH domains 2)

microRNA: hsa-miR-96-5p
